Organism: Danio rerio
Source: ZFIN single-gene phenotypes, by affected structure or process
Aspect: biological process

Genes whose perturbation gives this phenotype (4):
- atp1a1a.1 (ATPase Na+/K+ transporting subunit alpha 1a, tandem duplicate 1): (disrupted) WT + MO2-atp1a1a.1 + MO4-tp53 ZDB-PUB-120105-83; (disrupted) WT + MO1-atp1a1a.1 + MO4-tp53 ZDB-PUB-120105-83
- hspb7 (heat shock protein family B (small) member 7): (disrupted) twu34Tg + MO1-hspb7 ZDB-PUB-130722-15
- s1pr2 (sphingosine-1-phosphate receptor 2): (decreased occurrence) s1pr2<m93/m93> ZDB-PUB-150523-9
- sphk2 (sphingosine kinase 2): (decreased occurrence) sphk2<wcm2/wcm2> ZDB-PUB-150523-9

Phenotype: embryonic heart tube formation
The process that gives rise to the embryonic heart tube. This process pertains to the initial formation of a structure from unspecified parts. The embryonic heart tube is an epithelial tube that will give rise to the mature heart.
Identifier: GO:0003144
Parent terms: is a embryonic epithelial tube formation; part of embryonic heart tube morphogenesis
